# DVL3

Organism: Homo sapiens
Source: Harmonizome dataset Pathway Commons Protein-Protein Interactions
Set type: interacting protein
Association: protein-protein associations from low-throughput or high-throughput protein-protein interaction data
Measurement: association by data aggregation

dishevelled segment polarity protein 3. This gene is a member of a multi-gene family which shares strong similarity with the Drosophila dishevelled gene, dsh. The Drosophila dishevelled gene encodes a cytoplasmic phosphoprotein that regulates cell proliferation. [provided by RefSeq, Jul 2008] (NCBI Entrez Gene Database, 1857)

Genes (180):
A2ML1, AKT1, ANXA1, APBB1IP, APC, ARRB1, ARRB2, AXIN1, AZGP1, BAHD1, C1orf35, C8orf33, CCDC85B, CCDC85C, CCNK, CDC42, CEP164, CPVL, CSNK1A1, CSNK1A1L, CSNK1D, CSNK1E, CSNK1G1, CSNK1G2, CSNK1G3,
CSNK2A1, CSNK2A2, CSNK2B, CSTA, CTHRC1, CTNNB1, CTSD, CUL3, CYLD, DAB2, DCC, DDB1, DIDO1, DOCK1, DOCK7, DPPA2, DVL1, DVL2, EFNB1, EFNB2, EFNB3, ENKD1, EPHB1, EPHB2, EPHB3,
EPHB4, EPHB6, EZR, FYN, FZD1, FZD10, FZD2, FZD3, FZD4, FZD5, FZD6, FZD7, FZD8, FZD9, G3BP1, GDI2, GGCT, GSK3B, HOMEZ, HUWE1, ITCH, ITSN1, KAT7, KCMF1, KLHL12,
LNX1, LRCH2, LRP5, LRP6, LRRFIP2, LRRK2, LY6H, MARK2, MATN2, MCM7, NCK1, NEDD8, NKD1, NKD2, NTN1, NUMA1, PARD3, PCBP1, PDPK1, PI4K2A, PIK3CB, PIP5K1A, PIP5K1B, PIP5K1C, PITPNA,
PITX1, PLCG1, PLN, PPM1A, PPP1CA, PPP1CB, PPP1CC, PPP1R13B, PPP2CA, PRICKLE1, PRICKLE3, PRPF3, PSMF1, PTK2, PTOV1, PTPN13, RAC1, RAP1A, RAP1B, RASSF10, RASSF7, RASSF9, RBBP4, RBX1, RHOA,
RHOB, RHOC, ROR2, RPS10, S100A14, S100A7, SAPCD2, SDC4, SERPINB3, SERPINB4, SIRT1, SMR3B, SNX22, SPRR2E, SRC, SRRM2, SUMO1, TCOF1, TIPE1, TIRAP, TP53BP2, TRIO, UBC, USP9X, VANGL1,
VAV1, VAV2, VAV3, WAS, WASL, WNT1, WNT10A, WNT10B, WNT11, WNT16, WNT2, WNT2B, WNT3, WNT3A, WNT4, WNT5A, WNT5B, WNT6, WNT7A, WNT7B, WNT8A, WNT8B, WNT9A, WNT9B, WT1,
WWOX, WWTR1, ZBTB48, ZNF408, ZNF512B

Link: http://www.ncbi.nlm.nih.gov/gene/1857
